# RBM5

Organism: Homo sapiens
Source: miEAA, NPInter mature

microRNAs (54):
hsa-miR-4301, hsa-miR-3129-5p, hsa-miR-548j-5p, hsa-miR-185-3p, hsa-miR-548w, hsa-miR-559, hsa-miR-4254, hsa-miR-568, hsa-miR-15b-5p, hsa-miR-497-3p, hsa-miR-3176, hsa-miR-199a-5p, hsa-miR-625-3p, hsa-miR-548i, hsa-miR-3681-3p, hsa-miR-33a-3p, hsa-miR-216a-3p, hsa-miR-152-3p, hsa-miR-548b-3p, hsa-miR-3192-5p, hsa-miR-548h-5p, hsa-miR-1245a, hsa-miR-1284, hsa-miR-124-3p, hsa-miR-136-3p,
hsa-miR-195-3p, hsa-miR-31-3p, hsa-miR-122-3p, hsa-miR-199b-5p, hsa-miR-1299, hsa-miR-548g-3p, hsa-miR-802, hsa-miR-4644, hsa-miR-1233-3p, hsa-miR-323a-3p, hsa-miR-186-3p, hsa-miR-548d-3p, hsa-miR-297, hsa-miR-3198, hsa-miR-2114-3p, hsa-miR-202-3p, hsa-miR-193a-3p, hsa-miR-503-3p, hsa-miR-548c-3p, hsa-miR-193b-3p, hsa-miR-320b, hsa-miR-548a-5p, hsa-miR-4309, hsa-miR-16-1-3p, hsa-miR-545-3p,
hsa-miR-4266, hsa-miR-424-5p, hsa-miR-516b-3p, hsa-miR-634
